Transcription factor: HOXB5 (homeobox B5)
Species: Homo sapiens
Database: ChEA3 tissue library, lung
Content: genes co-expressed with the factor in samples of this tissue

Co-expressed genes (300):
CFL1, PXDN, NPM1P27, SYNC, THY1, RP11-23E10.4, ZNF497, LYRM2, CAMK2N1, TCEAL3, ZNF490, RPL21P131, CTC-539A10.7, ARSK, LGALS1, AC073065.3, RDH5, CREB3L1, CTD-2290C23.2, MMP24OS, PRR16, CALU, RP11-390M11.1, RP11-290O12.1, C12orf43,
LENG9, SPATS2, HVCN1, RP11-305B6.1, EID2, CELP, GSTT4, MYL9, ZNF764, TUBB6, ZFHX4, RPL21P126, PLA2G2C, DYNLL1P7, PHKG1, MRPL47, AC012454.4, CTC-425K20.1, RBM43, GNAI3, RP11-648O15.1, RPL21P42, RPL21P112, RP11-367G18.2, RP11-465N4.2,
GSTM4, TMEM14DP, RPL32P3, RPL21P66, RP11-77H9.1, RTN4, FST, OLAH, SLC8B1, RAB13, CTD-2550O8.5, RP11-475C16.1, RP11-771F20.1, ATF4P3, LL22NC03-23C6.15, SGIP1, RP11-3D23.1, CLIC4P1, RP11-434D12.1, RPL15P3, RP11-804M7.1, CTD-2579N5.4, P3H4, RALBP1, FXYD6P3,
RP11-485B17.9, RP11-1437A8.7, RP11-23E10.7, RP11-17E15.1, AC005042.1, AC006499.9, AC008622.1, AC008641.1, AC011380.1, AC012363.1, AC015818.6, AC016734.1, AC018902.1, AC022210.1, AC026449.1, AC055866.1, AC063956.1, AC063956.2, AC069499.1, AC073130.2, AC104581.1, AC105009.1, AL049872.1, AL135842.1, AL138751.1,
AL158839.1, AL356135.1, AP001888.1, CH17-184J24.2, CH17-184J24.3, CH17-184J24.4, CH17-220P3.1, CH17-220P3.2, CH17-220P3.3, CR759815.1, CR847794.1, GU182354.3, GU182354.5, GU182358.3, IGHD1-1, IGHD1-14, IGHD1-20, IGHD1-26, IGHD1-7, IGHD1OR15-1A, IGHD1OR15-1B, IGHD2-21, IGHD4-11, IGHD4-17, IGHD4-23,
IGHD4-4, IGHD4OR15-4A, IGHD4OR15-4B, IGHD5-12, IGHD5-18, IGHD5-24, IGHD5-5, IGHD5OR15-5A, IGHD5OR15-5B, IGHD6-13, IGHD6-19, IGHD6-25, IGHD6-6, IGHD7-27, IGHVIII-22-2, NMTRS-TGA3-1, RP1-66C13.2, RP11-1437A8.2, RP11-145M9.2, RP11-147B8.3, RP11-157B13.10, RP11-23E10.5, RP11-324E6.8, RP11-453N3.7, RP11-467N20.8,
RP11-468N14.8, RP6-166C19.17, RP6-166C19.18, RP6-166C19.20, RP6-166C19.23, TRBD1, TRDD1, TRDD2, TRDD3, TRIM60P10Y, WI2-1043J20.1, CH17-184J24.5, USP9YP24, IGHD2OR15-2A, IGHD2OR15-2B, RP11-441G8.1, TSPY21P, RP11-564H18.1, TSPY16P, RP11-586K12.7, RP11-1236K1.11, RP11-483E23.10, RP11-483E23.12, RP11-536P16.11, RP4-655C5.7,
RP11-32B5.4, CTD-3216D2.4, RP11-461G12.2, RP11-373F14.1, BTBD10P1, IGLVVII-41-1, RP11-733D4.2, RP5-1014O16.9, RP11-160K17.1, RP11-395E19.5, AC010086.5, PNPLA4P1, RP11-373F14.2, RP11-450H5.3, WI2-2221J1.1, AC126407.1, RP1-66C13.1, ELOCP14, ELOCP7, RP11-790L1.3, IGLV3-31, AL162426.1, RP11-435I10.6, IGHVIII-5-1, IGHD3OR15-3A,
IGHD3OR15-3B, MTND3P3, RP5-1114G22.1, RP1-37N7.7, AC127391.3, MTCYBP9, USP9YP22, RP11-401E14.3, RP11-5C23.4, FAM90A22, KRTAP9-10P, IGLVI-42, MTND1P1, GNG5P5, SNX3P1Y, USP9YP17, CTD-2526L21.2, GNG5P1, MTND4LP25, MTCYBP6, IGHVII-1-1, RP11-296L20.1, RP11-24P24.1, SNRPGP7, ELOCP13,
AC097463.2, RP11-541G7.4, EIF1AX, HMGB1P22, BPY2DP, IGHVIII-67-3, CT476828.1, CT476828.10, CT476828.12, CT476828.13, CT476828.14, CT476828.16, CT476828.17, CT476828.18, CT476828.19, CT476828.2, CT476828.23, CT476828.24, CT476828.25, CT476828.3, CT476828.4, CT476828.6, CT476828.9, RP13-526J3.1, RP11-213N20.1,
TRIAP1P1, RP11-344N17.13, RP11-586K12.5, RP11-809F4.4, RP11-338I24.1, AP000457.2, RP11-397K18.1, TRBV5-2, AC009491.1, RP11-157B13.1, RP11-157B13.14, USP48, RP5-1021I20.7, AC137527.2, RP11-485B17.12, RP11-552E4.4, MTCO1P56, RP11-31A23.1, OR7G15P, CTD-2230M5.1, ELOCP5, RP4-562D20.2, RP11-281H11.2, RP11-1299A16.1, RP11-567B20.1,
IGLJ4, CHEK2P4, COPZ2, DLGAP5P1, RP11-474O21.2, IGLVVI-22-1, RP13-483F6.2, ELOCP4, RP11-25L5.2, RP11-863N1.4, PTN, RP11-536C10.22, IGLVIV-53, AC008834.2, HMGB1P45, RP11-139F9.1, RP11-108F14.1, RAB9AP1, RAB9AP3, AC027124.3, DEFB108A, RP11-654C22.1, CYP3A137P, RPS29P28, CYP3A54P
